Organism: Caenorhabditis elegans
Source: WormEnrichr library GO Molecular Function 2018
Set type: genes annotated to a Gene Ontology molecular function

Genes (10):
C06E1.9, fib-1, mes-2, mes-4, mes-6, met-2, prmt-1, prmt-5, prmt-7, prmt-9

Gene set: histone methyltransferase activity (GO:0042054)
